Gene set: GOBP_PYRIMIDINE_NUCLEOSIDE_DIPHOSPHATE_METABOLIC_PROCESS
Species: Mus musculus
Database: MSigDB 2026.2.Mm, GO biological process
Description: pyrimidine nucleoside diphosphate metabolic process
Exact source: GO:0009138

Members (11):
Ak9, Cmpk1, Cmpk2, Dhodh, Entpd6, Entpd7, Umps, Cad, Entpd5, Entpd4, Dtymk
